erythema infectiosum
Homo sapiens, Alliance of Genome Resources disease annotations

A viral exanthem that has material basis in Human parvovirus B19 (Erythroparvovirus primate1).

Identifier: DOID:8743
Synonyms: Fifth Disease
Parent terms: is a viral exanthem; is a Parvoviridae Infections; is a Erythema
Evidence codes: IDA direct assay

Associated genes (1):
- CDKN2B (cyclin dependent kinase inhibitor 2B): implicated, IDA PMID:18384396
